Gene set: TG(24:0/22:5(7Z,10Z,13Z,16Z,19Z)/22:4(7Z,10Z,13Z,16Z))
Species: Homo sapiens
Database: Harmonizome dataset HMDB Metabolites of Enzymes
Link: http://www.hmdb.ca/metabolites/HMDB47668
Set type: metabolite
Association: protein-metabolite associations by manual literature curation
Measurement: association by literature curation

Genes (34):
APOA1 APOA4 APOA5 APOB APOC3 APOE CD36 CEL CES1 CETP CPT1A CPT1B CPT2 DGAT1 DGAT2 LIPA LIPC LIPE LIPF LIPG LPL MGLL MOGAT1 MOGAT2 MOGAT3
MTTP P4HB PLB1 PNLIP PNLIPRP1 PNLIPRP2 PNPLA3 PNPLA4 SLC27A1
